FOXS1 (forkhead box S1)
Homo sapiens, ChEA3 tissue library, all tissues

Content: genes co-expressed with the factor in samples of this tissue

Co-expressed genes (299):
FOXF2, PLXDC1, CCDC3, HIGD1B, HEYL, MTND2P26, GUCY1A2, TRPC6, KCNJ8, MT-ATP8, RGS5, RASL12, RPL19P18, C11orf96, FOXL1, ITGA1, EDNRA, NOTCH3, RP11-90H3.1, ADAMTS18, C1QTNF5, PDGFRB, SPATS2L, DNAJB4, LYARP1,
BGN, COLEC11, C9orf153, STOML3, HEY2, EIF4A2P4, EZH2P1, MOCS1, LRRC32, CHST2, CHRNE, SEMA5A, RHOJ, IGFBP7, FZD10, MTX1LP, PDZD2, RP11-709A23.2, TMEM204, FOXD1, ITIH5, CYTH3, RPS3P2, NR2F2, ABC13-48559800H2.1,
COL9A1, MLF1, RP11-603J24.7, PTGDR2, HSPA1A, CALD1, HERPUD2, COL4A1, UACA, TEAD2, BMP1, PRELP, DCBLD1, RGS16, RRAS, TGFB3, CSPG4, CFAP20, RPL34, COX4I2, ATP6V1G2-DDX39B, RP11-341D18.5, ITGA11, AC037459.4, TNN,
OGFOD1P1, LAMA4, EEF1E1P1, NID1, JUN, HSPA12B, SPARC, TREH, CCDC102B, DACT1, PRDX3P2, SLC25A52, PDGFRL, KANK2, ARHGEF17, TBX18, VSTM4, ARHGEF25, WNT11, TGFB1I1, SULT1E1, GEM, KCNE4, ZNF513, HNRNPA1P43,
ABCC9, ZNF90P1, RP11-125H8.1, ALX3, HSP90B3P, ARHGAP42, TMX2-CTNND1, PSKH2, RP11-500M8.6, GJA4, PLAC9, GPR4, SCML1, HIGD2B, FN1, PAPOLB, F2R, TCEAL9, CDH11, ARF4P1, RP11-560B16.5, FRZB, FERMT2, UNC5B, RHOQP1,
RPL26P30, C20orf202, DLC1, NID2, RPL12P16, SCTR, RBMS2, COL4A2, HBEGF, SLCO2A1, HES1, CRIP2, LMO2, SOX17, PXDNL, NTN4, COXFA4L2, RP11-79P5.10, OR7E28P, HES6, NHERF2, UBE2V1P2, LHFPL6, CCDC89, GPER1,
GPR157, FMOD, LGALS1, RP11-216N14.7, C17orf58, MAP1LC3A, IFITM3, AFAP1L2, CTC-281F24.2, HTRA3, PTENP1, CLDN2, EIF4BP5, SULT1C4, SLFN12, STARD13, GALNT18, SPDYE16, FOXQ1, TPTE2P4, ADAMTS2, SORBS3, RPL6P2, HSPA8P15, DPY19L2P4,
SNAI2, AC133644.3, TMEM35B, ZEB1, CDC42P2, POSTN, NKX6-1, GJC1, SLCO1C1, JAG1, RPL30, MUSTN1, SERPINH1, FSTL1, AC027612.4, KCNK3, EHD2, PDE8B, EFEMP2, MAMSTR, ILK, PPIC, DENND2B, DASS-23B5.1, TGFB2,
TJP1, CTA-963H5.5, ERICH6, PMEPA1, MCAM, THAP12P1, TUBBP2, SYDE1, CHSY3, MYL6, CHST3, ZFAND2A, TWIST1, MYL9, TNS2, FAM20A, RBMS3, JCAD, OLFML2B, PDLIM7, TAGLN, COMP, PXDN, RHOC, RP5-874C20.7,
RBIS, LAMC1, KIRREL1, TAS2R18P, SLC6A1, MTCO1P40, AC011530.4, CCN2, ACAN, RPL10AP6, SLC12A7, ATP1A2, PAG1, OR2H2, ZNF436, FOXC2, CAVIN3, CREB3L1, RP13-383K5.4, ELOB, NDUFB4P11, C19orf53, RP11-106E7.1, ESAM, ECSCR,
SLC19A1, NTM, ZNF469, SLC5A10, RP11-810P12.1, MT-ND3, KRT18P51, MTATP8P1, COL5A1, MXRA5Y, PCDH18, SKA2P1, ADAMTS10, PRSS23, EBF4, PELO, RP4-635A23.4, FKBP7, RPL41, EEF1A1P19, SGCE, HNRNPDP1, RP11-72B4.2, SSC5D, INSC,
PXDC1, RP11-361M4.1, OLFML1, UBB, PCGF2, COX8A, PRG4, PDRG1, TCEAL7, EMC2, RP11-8J23.1, KCNG2, CTDSP1, PLOD1, RP11-574K11.31, PARVA, LAMC3, ATG101, ADAMTS12, NT5DC2, UST, TFPI, RP11-533F5.2, TNS3
